Inorganic ion-gated ion channels (IGIC)
Drosophila melanogaster, FlyBase gene groups

Identifier: FBgg0002023
Parent terms: subgroup of Ion channels by gating mechanism (GIC)
Child terms with annotated genes: Sodium-activated ion channels (NAAIC) (1); Calcium-activated ion channels (CAACT) (23)

Sodium-activated ion channels (NAAIC) (1):
SLO2

Calcium-activated ion channels (CAACT) (23):
- MICU3 (Mitochondrial calcium uptake 3)
- Itpr (Inositol 1,4,5,-trisphosphate receptor)
- EMRE (Essential MCU regulator)
- Stim (Stromal interaction molecule)
- RyR (Ryanodine receptor)
- Best4 (Bestrophin 4)
- MCU (Mitochondrial calcium uniporter)
- subdued (subdued)
- Orai (orai)
- CG4704 (uncharacterized protein)
- wwk (white walker)
- Axs (Abnormal X segregation)
- CG10470 (uncharacterized protein)
- Best3 (Bestrophin 3)
- SK (small conductance calcium-activated potassium channel)
- MICU1 (Mitochondrial calcium uptake 1)
- tty (tweety)
- slo (slowpoke)
- CG10353 (uncharacterized protein)
- Best1 (Bestrophin 1)
- CG3638 (uncharacterized protein)
- CG6938 (uncharacterized protein)
- Best2 (Bestrophin 2)
